# regulation of apoptotic signaling pathway (GO:2001233)

Organism: Drosophila melanogaster
Source: FlyEnrichr library GO Biological Process 2018
Set type: genes annotated to a Gene Ontology biological process

Genes (11):
CtsK1, CtsK2, CtsL1, CtsL2, Egfr, grnd, hpo, pnt, Raf, Ras85D, RpS3
